Structure: superior lacrimal canaliculus
Species: Mus musculus
Database: Alliance of Genome Resources curated wild-type expression
Identifier: EMAPA:38312
Parent terms: is a lacrimal canaliculus
Aspect: anatomical structure

Genes expressed here (1):
- Cdh1 (cadherin 1): (TS28, immunohistochemistry) PMID:33141892
